Disease: autosomal recessive limb-girdle muscular dystrophy type 23
Species: Mus musculus
Database: Alliance of Genome Resources disease annotations
Description: An autosomal recessive limb-girdle muscular dystrophy characterized by slowly progressive proximal muscle weakness primarily affecting the lower limbs and resulting in gait difficulties that has material basis in y homozygous or compound heterozygous mutation in the LAMA2 gene on chromosome 6q22.
Identifier: DOID:0061132
Synonyms: autosomal recessive limb-girdle muscular dystrophy 23; LGMDR23
Parent terms: is a autosomal recessive limb-girdle muscular dystrophy
Evidence codes: IEA electronic annotation

Associated genes (1):
- Lama2 (laminin, alpha 2): implicated via orthology, IEA based on LAMA2 (Hsa)
